# Human betaherpesvirus 6 U66, late spliced gene (U60 /66) (gene: U66)

Organism: Homo sapiens
Source: Enrichr library Virus-Host PPI P-HIPSTer 2020
Set type: human proteins that interact, or are predicted to interact, with a virus or viral protein
Resource: http://phipster.org/

Genes (19):
YWHAQ PAICS BRCA1 SRC YWHAZ SFN PKM RBL2 RBL1 RB1 YWHAE VCP YWHAG STAT1 YWHAH GRB2 STAT3 YWHAB ATM
